Organism: Sus scrofa
Source: Gene Ontology annotations
Aspect: biological process
Evidence codes: IMP mutant phenotype; ISS sequence or structural similarity

Genes annotated directly (2):
- CASS4 (Cas scaffold protein family member 4): involved in, ISS
- TRPV4 (transient receptor potential cation channel subfamily V member 4): involved in, IMP (occurs in epithelium of lens; happens during cellular hypotonic response) PMID:22492652

GO term: positive regulation of protein tyrosine kinase activity
Any process that increases the rate, frequency, or extent of protein tyrosine kinase activity.
Identifier: GO:0061098
Parent terms: is a positive regulation of protein kinase activity; is a positive regulation of peptidyl-tyrosine phosphorylation; is a regulation of protein tyrosine kinase activity
